response to stress
Candida tropicalis MYA-3404, Gene Ontology annotations

Any process that results in a change in state or activity of a cell or an organism (in terms of movement, secretion, enzyme production, gene expression, etc.) as a result of a disturbance in organismal or cellular homeostasis, usually, but not necessarily, exogenous (e.g. temperature, humidity, ionizing radiation).

Identifier: GO:0006950
Parent terms: is a response to stimulus
Child terms with annotated genes: response to hypoxia (2); response to osmotic stress (19); response to oxidative stress (91); response to heat (49); response to cold (3); cellular response to stress (420); response to topologically incorrect protein (3); response to starvation (212); response to nitrosative stress (4); stress response to metal ion (5); stress response to acid chemical (1)
Aspect: biological process
Further genes annotated only to more specific terms: 433
Evidence codes: IEA electronic annotation

Genes annotated directly: acts upstream of or within, IEA (14):
AHA1 CTRG_01776 CTRG_01777 CTRG_01778 CTRG_03779 CTRG_04199 CTRG_05239 CTRG_05928 HSP90 RBR2 RTA2 RTA3 SKN7 WH11
